Organism: Homo sapiens
Source: ChEA3 tissue library, osteoblast
Content: genes co-expressed with the factor in samples of this tissue

Co-expressed genes (299):
RP11-903H12.5 SERPING1 PTGR3 PRDM1 WNT11 SNX33 GRIA1 ANG PARM1 SEMA4B ALDH3B1 A4GALT ERMP1 TSKU NDN DPT TTTY25P IRAK3 WNT2 UNKL CFD KAT6B ADM FGFR1 PTPRU
ADAMTS1 KCNQ3 H6PD CLU DGAT2 PGRMC1 NBL1 SLCO3A1 ELL2 ADCY3 CLDN7 NYNRIN CAT RARRES1 NYAP1 ADRA1B RBMS1P1 NFIL3 ID2 DKK1 IRS1 PTGS1 GRAMD4 SNX27 C1R
CYP7B1 OSR1 MASP1 FOXF2 GGT1 PIK3R1 SHOX2 GAA CBX7 SOD3 GLDN ZBTB7A SLC9A9 KRT38 SLC12A7 ACVRL1 TNFSF13B TLE1 BRINP2 TOB2 TWIST2 ZNF519P3 PLIN2 AC114755.3 RECK
ALDH1A1 BDKRB2 ADH1B CFAP126 EPHB6 PITX1 OSBPL5 ADH1A OSR2 KRTAP10-9 FBLN2 ADAM33 RIPOR3 C1RL OAF TGFBR3 TNFAIP3 ADAMTSL4 PTK2B BHLHE22 FBLN1 EDNRB RP11-78F17.3 SYPL2 CYP19A1
PLEKHA6 STEAP2 RGCC RASL11A PDE4B SIM1 LINC02572 APOD RAB3D OPRL1 LPCAT1 HSD11B1 PTGES CRABP1 F10 TCIM ARAP1 ELFN2 RAB20 C1S RNF24 CHRDL1 DNAJB2 ZBTB7B APCDD1
TMEM79 GDPD5 APBB1IP ISL2 UBE3B COL7A1 TNFAIP2 B3GNT9 GPRC5B KDM6B KLHL26 FAM20C APH1B CEBPD DAB1 SLC39A8 C3 C1QTNF1 IRS2 SOD2 REXO1L2P TRANK1 ABL1 SERINC2 THNSL2
ZFP36 HCG4P3 CIDEB IGBP1P5 SLC16A2 TBKBP1 MEIS1 PRIMA1 POM121L9P RASL11B SFTPD CABIN1 POM121L3P YPEL4 METRNL ISLR LDB1 CPXM2 RP11-396M11.1 NUMA1 CP FOXF1 CST8 ADGRD1 KANK1
SMPDL3A TBX5 TBX4 MYO18A OLFM4 MZB1 RALGDS STOM TMT1A MBL3P CSF1 ASTN1 SIRPA CRTC1 OR7E4P ARID3A CNPY4 PCTP EPHX2 ZBTB16 TSKS S1PR3 EFL1 UPF1 CHI3L2
VASN HCG4P11 TDRD10 PDK4 EEPD1 ZNF395 BOC EHD3 OR7D4 KLHL29 GALNT15 POM121L7P RASL12 FOSL2 SLC10A6 EFS RP1-4G17.5 POU2AF3 PDZK1IP1 TNFSF12 ISM1 PRSS59P PGM5 HPSE2 RXRA
GPR153 WEE1 ZBTB4 DGCR2 METTL25B SLC26A6 SAA2-SAA4 CD1D DUSP1 MATN2 NFATC4 RGL3 SRGAP1 STRA6 SALL1 ZC3H4 HLA-H IL1R1 PRL SLC25A42 FAM13A MAOA TMEM94 BIN2P1 GRK5
SOCS1 RPL36P2 RP11-44N12.4 NFIA ELL KLF11 BCL9L SMARCA2 ZFP36L1 CAPN3 MGAT1 MBL1P TPBG RGS2 TCF4 KIAA1614 MAML3 KCNIP2 TMEM114 CHRM2 SHC3 CXCL12 CD79B MAB21L1 TMEM140
STK35 APPL2 VN1R6P CLUHP1 CTD-2230M5.3 DEFB129 KRTAP13-6P MED15P4 NDUFA5P8 RP11-715L17.1 RPL7AP12 TIMM17BP1 TRIM51DP PISD GGTLC2 PTCH1 C10orf105 DIPK2A SPNS2 OTULINL GLUL MRGPRF TMEM25 LY75-CD302

Transcription factor: TSHZ1 (teashirt zinc finger homeobox 1)
